UBAP1
Homo sapiens, Harmonizome dataset Pathway Commons Protein-Protein Interactions

ubiquitin associated protein 1. This gene is a member of the UBA domain family, whose members include proteins having connections to ubiquitin and the ubiquitination pathway. The ubiquitin associated domain is thought to be a non-covalent ubiquitin binding domain consisting of a compact three helix bundle. This particular protein originates from a gene locus in a refined region on chromosome 9 undergoing loss of heterozygosity in nasopharyngeal carcinoma (NPC). Taking into account its cytogenetic location, this UBA domain family member is being studies as a putative target for mutation in nasopharyngeal carcinomas. Multiple alternatively spliced transcript variants encoding different isoforms have been found for this gene. [provided by RefSeq, Jan 2010] (NCBI Entrez Gene Database, 51271)

Link: http://www.ncbi.nlm.nih.gov/gene/51271
Set type: interacting protein
Association: protein-protein associations from low-throughput or high-throughput protein-protein interaction data
Measurement: association by data aggregation

Genes (8):
ACTA2, CDC37L1, RELCH, TSG101, UBC, VPS28, VPS37A, VPS37C
